Signature: KIT RECEPTOR PATHWAY
Species: Homo sapiens
Database: PTMsigDB
Category: NetPath pathway sites

Proteins with sites that go up (30):
- ACACB (acetyl-CoA carboxylase beta): S222 up
- AKT1 (AKT serine/threonine kinase 1): S473 up; T308 up
- BAD (BCL2 associated agonist of cell death): S99 up
- CHUK (component of inhibitor of nuclear factor kappa B kinase complex): S180 up
- EGFR (epidermal growth factor receptor): Y1172 up
- EIF4E (eukaryotic translation initiation factor 4E): S209 up
- EIF4EBP1 (eukaryotic translation initiation factor 4E binding protein 1): T37 up; T46 up
- FYN (FYN proto-oncogene, Src family tyrosine kinase): Y417 up; Y528 up
- GSK3A (glycogen synthase kinase 3 alpha): S21 up
- GSK3B (glycogen synthase kinase 3 beta): S21 up; S9 up; Y216 up
- IKBKB (inhibitor of nuclear factor kappa B kinase subunit beta): S181 up
- IRS1 (insulin receptor substrate 1): S307 up; S323 up
- JAK2 (Janus kinase 2): Y221 up; Y813 up
- LEPR (leptin receptor): Y1141 up; Y986 up
- MAPK1 (mitogen-activated protein kinase 1): T185 up; Y187 up; Y205 up
- MAPK3 (mitogen-activated protein kinase 3): T202 up; Y204 up
- MAPT (microtubule associated protein tau): S396 up
- MTOR (mechanistic target of rapamycin kinase): S2448 up
- NOS3 (nitric oxide synthase 3): S1177 up; S1179 up
- PLCG2 (phospholipase C gamma 2): Y1217 up
- PRKAA2 (protein kinase AMP-activated catalytic subunit alpha 2): T172 up
- PTEN (phosphatase and tensin homolog): S370 up; S385 up; T366 up
- PTK2 (protein tyrosine kinase 2): Y397 up; Y861 up; Y925 up
- RELA (RELA proto-oncogene, NF-kB subunit): S276 up
- RPS6KA1 (ribosomal protein S6 kinase A1): S363 up; T359 up
- SRC (SRC proto-oncogene, non-receptor tyrosine kinase): Y419 up; Y522 up
- STAT1 (signal transducer and activator of transcription 1): S727 up; Y701 up
- STAT3 (signal transducer and activator of transcription 3): S727 up; Y705 up
- STAT5A (signal transducer and activator of transcription 5A): Y694 up
- STAT5B (signal transducer and activator of transcription 5B): Y699 up
